Organism: Homo sapiens
Source: ChEA3 tissue library, muscle
Content: genes co-expressed with the factor in samples of this tissue

Co-expressed genes (300):
PEX13, MTPAP, SNX13, ZFAND4, TOGARAM1, USP37, ZNF527, ZNF546, UBXN2A, CPSF2, ICE2, DPH6, ZFP14, ZBTB25, TMEM106B, GPALPP1, ZNF280D, GTPBP10, SHPRH, LINS1, PUS10, ZNF426, FERRY3, MTO1, METTL2B,
YAF2, USP15, DENND1B, ZNF844, BMPR1A, ZNF776, ANGEL2, MAPKAPK5, RP11-9J18.1, TCF23, PIK3C3, ZNF283, CRPPA, ZNF568, FANCM, CACUL1, YIPF6, MIGA1, XIAP, DZIP3, SCAI, HAUS3, LRIG2, KANSL1L, RPS6KA5,
NAA25, MTHFD2L, ZNF506, DBT, AGO3, AFG2A, AKR1B15, CDKAL1, RP1-76C18.1, ZNF264, CEP97, WDR7, MCPH1, ZNF383, SLC60A2, PIAS2, ABRAXAS1, PAPOLG, ZNF780B, LRRTM4, ZNF780A, PTPN4, NEDD4, ESCO1, RP11-551L14.4,
HYKK, NCMAP, THAP6, PTH2R, ZNF250, TRDMT1, LRRC57, RP11-111M22.2, FAM135A, SMAD2, ABCC9, THUMPD1, ZNF713, ZBTB37, CEACAM22P, MRPL42, RSBN1L, RP11-386I23.1, WFDC11, IKZF2, ASCC1, SLC35E3, FMO5, MCM9, TMEM182,
ZNF562, GABPB2, ZNF431, TMEM192, ZNF347, MLANA, ZNF791, ZNF793, CCL22, SMAD4, ZC3H12D, ZCCHC4, DCUN1D1, MBD5, KRR1, PDE12, FNTA, GFI1B, NAPG, GADL1, FBXL4, RICTOR, TYW5, BRWD1, USP8,
ETFBKMT, CCDC91, SP4, ZNF543, RP11-307A17.2, ZNF644, ELF2, ATP6V0A2, MTFMT, OLA1P3, HOOK3, QTMAN, MGA, CARF, OR7D2, LCORL, EIF4E, SLC14A2, ZNF445, ZFP30, ZNF44, RNF125, SSBP2, ZNF674, PDE6A,
SLC25A16, ANKLE1, ZNF493, XPNPEP3, AC008072.1, CCDC66, ACTR3B, ZNF620, ZNF660, UBE3A, AC000367.1, HINFP, TMEM236, CLASP2, BCAS3, TAF8, CNOT2, NHLRC2, TPH2, DGKG, PXMP4, MED13, WHAMMP2, ARIH1, EFCAB3,
CTD-2554C21.2, THAP5, ZNF480, ZNF382, RP11-454F8.2, TADA2A, GPR155, ZNF100, ZNF529, RP11-15J10.8, ZDHHC21, AP3B2, MFN1, ZNF440, C12orf60, MCF2L2, ZC3H12C, TXK, C4BPB, P2RX5-TAX1BP3, ZRANB3, DLEU1, FBXL20, FAM47E, FBXO48,
SEPSECS, RP11-226E21.4, SSTR2, TMEM161B, RPAP2, ZNF419, ZNF200, NOL9, RP11-169L17.3, TRAPPC8, AFG1L, ZNF573, BCL2L14, RP1L1, ZNF774, RP11-624J6.2, TOR1AIP2, ICA1L, PLEKHD1, MORC3, PRDM5, TPRXL, SIGLEC8, ZFX, SENP6,
ZNF891, FAM221A, MRPS30, ANXA13, METTL8, RP11-455G16.1, NOPCHAP1, RAB21, LARP1B, RDH16, ZNF605, COX18, CCDC30, TDRD3, FGF13, VCPIP1, HCAR1, FAM228B, ORC2, ZNF549, NPAT, KIR3DX1, RP11-74M13.4, N4BP2L2, ADAMTSL3,
CA5A, SPAST, DYRK1A, APLF, AL023806.1, TMC2, CCDC171, MLH3, ZC3H8, RALGAPA1, CYB5R4, YTHDC2, STK33, ANKAR, ZNF268, PDZD9, ZNF829, GLB1L3, PLEKHA1, ZNF557, HELB, TMEM116, ORC4, DPY19L2P2, FUT1,
POLK, SPEF2, ZNF225, POC1B, ATP9B, PCCA, YWHAQP5, RP11-124L9.2, ZNF429, UPB1, ALG11, TFDP2, ZNF510, KLHL8, ZBTB8A, TIGD1, ZNF772, ACBD7, RNF180, CCDC125, IBTK, TEX9, LCLAT1, ZNF26, CCDC144BP

Transcription factor: ZNF639 (zinc finger protein 639)
